# HTR1A

Organism: Homo sapiens
Source: miEAA, miRTarBase mature

microRNAs (2):
- hsa-miR-135a-5p
- hsa-miR-335-5p
